Organism: Xenopus tropicalis
Source: Alliance of Genome Resources disease annotations
Evidence codes: IEA electronic annotation

Associated genes (1):
- fgf8 (fibroblast growth factor 8): implicated via orthology, IEA based on FGF8 (Hsa)

Disease: hypogonadotropic hypogonadism 6 with or without anosmia
A hypogonadotropic hypogonadism that is characterized by autosomal dominant inheritance and has material basis in heterozygous mutation in the FGF8 gene on chromosome 10q24, sometimes in association with mutation in another gene.
Identifier: DOID:0090086
Synonyms: FGF8-RELATED CONDITION; HH6
Parent terms: is a autosomal dominant disease; is a hypogonadotropic hypogonadism
